Alström syndrome
Homo sapiens, Orphanet rare diseases and associated genes

A rare multisystemic disorder characterized by cone-rod dystrophy, hearing loss, obesity, insulin resistance and hyperinsulinemia, type 2 diabetes mellitus, dilated cardiomyopathy (DCM), and progressive hepatic and renal dysfunction.

Identifier: ORPHA:64
Parent terms: is a Syndrome associated with dilated cardiomyopathy; is a Syndromic obesity; is a Rare syndromic genetic deafness; is a Rare syndromic intellectual disability without multiple congenital anomalies/dysmorphic syndrome; is a Genetic renal tubular disease; is a Syndromic genetic cataract; is a Rare disorder with progressive generalized retinal disorder as a major feature; is a Rare genetic diabetes mellitus; is a Renal ciliopathy; is a Retinal ciliopathy; is a Rare renal tubular disease; is a Syndromic cataract; is a Rare diabetes mellitus type 2; is a Rare disorder potentially indicated for kidney transplant

Associated genes (1):
- ALMS1 (ALMS1 centrosome and basal body associated protein): disease-causing germline mutation(s), PMID:20301444
